# U4/U6 x U5 tri-snRNP complex (GO:0046540)

Organism: Danio rerio
Source: FishEnrichr library GO Cellular Component 2018
Set type: genes annotated to a Gene Ontology cellular component

Genes (20):
- lsm8 (LSM8 homolog, U6 small nuclear RNA associated)
- snu13a (SNU13 homolog, small nuclear ribonucleoprotein a (U4/U6.U5))
- snrpb (small nuclear ribonucleoprotein polypeptides B and B1)
- lsm5 (LSM5 homolog, U6 small nuclear RNA and mRNA degradation associated)
- prpf18 (PRP18 pre-mRNA processing factor 18 homolog (yeast))
- snrpd2 (small nuclear ribonucleoprotein D2 polypeptide)
- prpf4 (pre-mRNA splicing tri-snRNP complex factor PRPF4)
- zmat2 (zinc finger, matrin-type 2)
- prpf3 (PRP3 pre-mRNA processing factor 3 homolog (yeast))
- snu13b (SNU13 homolog, small nuclear ribonucleoprotein b (U4/U6.U5))
- sart1 (spliceosome associated factor 1, recruiter of U4/U6.U5 tri-snRNP)
- snrnp200 (small nuclear ribonucleoprotein 200 (U5))
- prpf6 (PRP6 pre-mRNA processing factor 6 homolog (S. cerevisiae))
- lsm6 (LSM6 homolog, U6 small nuclear RNA and mRNA degradation associated)
- txnl4a (thioredoxin-like 4A)
- lsm2 (LSM2 homolog, U6 small nuclear RNA and mRNA degradation associated)
- prpf31 (PRP31 pre-mRNA processing factor 31 homolog (yeast))
- snrpe (small nuclear ribonucleoprotein polypeptide E)
- txnl4b (thioredoxin-like 4B)
- lsm3 (LSM3 homolog, U6 small nuclear RNA and mRNA degradation associated)
